CLCN7
Homo sapiens, miEAA, miRTarBase mature

microRNAs (30):
- hsa-miR-125a-5p
- hsa-miR-1908-5p
- hsa-miR-1914-3p
- hsa-miR-3151-3p
- hsa-miR-3180
- hsa-miR-3180-3p
- hsa-miR-3184-5p
- hsa-miR-3191-3p
- hsa-miR-3196
- hsa-miR-370-5p
- hsa-miR-377-3p
- hsa-miR-3929
- hsa-miR-423-5p
- hsa-miR-4292
- hsa-miR-4308
- hsa-miR-4478
- hsa-miR-4706
- hsa-miR-4749-5p
- hsa-miR-5194
- hsa-miR-6077
- hsa-miR-663a
- hsa-miR-665
- hsa-miR-6734-5p
- hsa-miR-6738-5p
- hsa-miR-6787-5p
- hsa-miR-6791-5p
- hsa-miR-6816-5p
- hsa-miR-7160-5p
- hsa-miR-769-3p
- hsa-miR-8485
